Organism: Drosophila melanogaster
Source: Alliance of Genome Resources disease annotations
Evidence codes: IEA electronic annotation

Associated genes (1):
- ClC-a (Chloride channel-a): implicated via orthology, IEA based on Clcn2 (Mmu); IEA based on CLCN2 (Hsa)

Disease: familial hyperaldosteronism II
A familial hyperaldosteronism characterized by hypertension due to increased aldosterone, often with hypokalemia that has material basis in heterozygous mutation in the CLCN2 gene on chromosome 3q27.
Identifier: DOID:0061249
Synonyms: Familial Hyperaldosteronism, Type II; FH II; HALD2
Parent terms: is a autosomal dominant disease; is a familial hyperaldosteronism
